microRNA set: Acute Brucellosis
Species: Homo sapiens
Database: miEAA, HMDD precursor

microRNAs (2):
- hsa-mir-4753
- hsa-mir-126
